# lipid localization

Organism: Mus musculus
Source: Gene Ontology annotations
Aspect: biological process
Further genes annotated only to more specific terms: 364
Evidence codes: IMP mutant phenotype

Any process in which a lipid is transported to, or maintained in, a specific location.

Genes annotated directly (1):
- Stoml2 (stomatin (Epb7.2)-like 2): involved in, IMP PMID:23028053

Identifier: GO:0010876
Synonyms: lipid localisation
Parent terms: is a macromolecule localization
Child terms with annotated genes: lipid transport (364)
